Gene set: NEDD1
Species: Homo sapiens
Database: Harmonizome dataset Pathway Commons Protein-Protein Interactions
Description: neural precursor cell expressed, developmentally down-regulated 1.  (NCBI Entrez Gene Database, 121441)
Link: http://www.ncbi.nlm.nih.gov/gene/121441
Set type: interacting protein
Association: protein-protein associations from low-throughput or high-throughput protein-protein interaction data
Measurement: association by data aggregation

Genes (554):
ARHGEF2, PSAP, PACSIN2, SEPTIN2, ABR, PLK1, MTOR, NEK6, JAK1, PRKAR2A, RPS4X, CISD2, BIN1, TUBGCP5, KLC4, ABI1, RPS19, TUBGCP6, HGS, SNX17, HAUS6, TCP1, PPP2R2A, OSBPL11, TLN1,
ARHGEF1, ATP6V0C, ERGIC2, RPS3A, MRPS26, GOLT1B, DOP1B, CLTA, PTP4A1, SCYL1, RHOG, RAB7A, GPRC5A, NKIRAS2, PRKAB1, XPO4, ARAP3, RAB1A, NIBAN2, HAUS5, CDC42BPB, TFAM, RANGAP1, STAT1, ARL2,
PPT1, CDC42, RAP1A, COPB1, CCT2, MAP2K2, TSG101, LAMTOR3, SNX27, COG4, RPS3, TBC1D15, HSPA1L, ADRM1, ITPK1, SNX6, EXOC7, MRPS18B, RPL38, SEPTIN10, DCTN2, TAOK1, PCTP, TBC1D9B, MVB12A,
FERMT1, KIF5B, RAP2B, SNF8, SCAMP3, STX12, LGALS3BP, GNAQ, MAP1S, SCAMP4, GOLPH3, REPS1, CDC42BPG, TBC1D17, XPO7, APPL2, GNB2, DOCK5, HAUS8, TUBG2, ARHGAP8, SLC30A9, SNX13, SELENBP1, SEC61B,
VPS28, STAM, EPB41L2, CUX1, CALR, RAB1B, STOML2, XPOT, HTT, AP2M1, GNA11, USP9X, NRAS, RUFY1, SEPTIN8, WASHC5, TUBGCP3, KNTC1, GBF1, ARL15, RAB18, VPS37B, RAB8A, CALM1, MVP,
DNM1L, MISP, WDFY3, VAMP3, ARF6, PSEN1, GOLGA7, RINT1, ATP6V1A, GOSR1, EHD4, EPB41L5, TM9SF1, LYN, NEK9, NEU1, TUBGCP4, RB1, TMPRSS13, STK38, HIP1, NCAPG, SEPTIN9, STX7, PPP1CA,
STXBP2, PITPNM1, NCSTN, SH3BP1, PITPNA, MZT2B, PHLDA3, RRAS2, ATP6V1D, MAP2K4, PHLDA2, VPS33A, EGFR, CCT5, CPLX1, RPS2, AP2A1, VPS39, ARHGAP18, CDC42SE2, STK39, SNX14, VPS36, TBC1D10B, TPM1,
HOOK1, SGK3, WASHC4, RAP1GDS1, DGKQ, PCM1, TUBGCP2, ARAF, SMC1A, SCAMP1, TSC1, MAPK1, PPM1B, RHOT1, CEP192, PGAM5, SIGMAR1, AP2A2, CAB39, BAIAP2, GM2A, ARL6IP1, PLA2G4A, RAB3GAP2, AP3B1,
GOPC, RBX1, TUBB, SCO2, CRTC2, TBC1D4, NAPA, RIN1, FBLN1, RPS6KA4, KLC1, GSK3B, NSF, USE1, PLEKHA1, ILK, CSNK2A2, COG5, CSNK1D, COG3, HSPA9, RPS6KA1, PTK2, CLASP2, VPS33B,
EXOC3, ARFGEF2, SCAMP2, STX3, AP3D1, HNRNPU, LY6G5B, RAB20, DTNBP1, PICK1, BLOC1S4, HOOK2, MYOF, VTA1, SNAP23, VPS35, CDK11A, SNAP29, STAT5B, ATP6V1H, KHDRBS1, PTPN1, DOCK1, ZWILCH, GADD45GIP1,
SACM1L, DYNC1I2, EXOC6, SEC61G, SMAD4, CASK, SH3GLB2, USO1, STARD7, ELMO3, UBC, LEMD3, ECSIT, CHEK1, DCST1, CDK5, CLCN7, PDCD4, PTPN9, EXOC1, GNAI1, ZW10, ARCN1, AP3S1, SYK,
MAPK8, CDK1, SNX2, COPZ1, DYNLRB1, NUDC, STAT6, SEC22B, VPS16, GOLIM4, TBC1D1, VPS26A, AGK, STX4, SEC31A, RAB43, RANBP1, STX5, SNX15, GOLPH3L, PLEKHF2, VASP, VAPA, TTI1, NAPG,
VAPB, FNBP1L, IRF9, CDIPT, MAPK13, ARHGEF26, ZFPL1, STEAP3, ARL5A, VPS25, MOSPD2, MCM2, MYO6, ATP6V1E1, VPS45, SCARB2, SNX1, HAUS4, OSBPL8, SFT2D2, EXOC4, RAB2A, SCFD2, CCT4, FGD4,
RALA, CAPNS1, TNK1, HAUS2, RABL2A, RPS6KA5, IST1, CDC23, SPC25, TRIM28, EXOC2, ARHGAP1, RAB35, TUBA1C, EXPH5, DIAPH1, GALC, PRKAA1, GAPVD1, GDI2, MAPKAPK2, BLOC1S2, RSU1, BEGAIN, SEPTIN7,
PTPN6, VPS11, SEL1L, RAB13, PDS5A, ATP6V1B2, YIF1A, OSBP, HNRNPA2B1, ZWINT, TELO2, HAUS3, SNX5, COPB2, EP300, BSG, YKT6, ACTB, ATP6V1C2, HAX1, TAP2, RPL13, SMC4, PFDN2, CDK11B,
SNX9, SMC3, ARL8B, PLIN3, GNAO1, FLII, TAGLN2, KIF11, RAVER1, RPS6KA3, AJUBA, SNX12, MRPL46, ANKFY1, SKP1, WLS, RAB25, RHOF, SH3GLB1, MZT2A, ACSF2, DYNLL1, STXBP3, TACC2, EXOC5,
MAD2L1, TMOD3, TJP2, VAC14, ATG3, FAM117B, VPS51, TUBG1, SNAPIN, AP1S1, GTPBP1, VPS29, ANXA6, NF1, TRAPPC3, PTK2B, ATR, CHCHD1, CILP, VPS18, PMF1, ACAP2, LYZ, RRAS, GCN1,
PDS5B, UNC93B1, PIK3R1, RAB5B, MAPK3, TAOK3, MAPK14, CHMP6, PRICKLE3, AP2B1, CCT8, DUSP3, LRBA, AP3M1, LRRFIP2, PDZD8, ANAPC7, SH3GL2, CIB1, NAAA, RHEB, BNIP1, HNRNPF, SYNJ2BP, OXSR1,
GBA1, CCT6A, WASH2P, URGCP, RAB5A, EHD1, LIN7C, ERBB3, ERBIN, PIK3R4, SDF4, CLN5, PCYOX1, TAP1, GRTP1, ERGIC1, RHOA, RPL3, PLEK2, SH2D3A, RALB, TXLNA, FGD3, PRKAG1, HAUS1,
NAGLU, ROCK1, SNTB2, VPS52, CHP1, ARFRP1, TNFAIP8, CLPB, ANXA9, PPP2R1B, RIC8A, ARHGAP17, TMED1, HNRNPA1, MOB1B, SNX7, ARHGEF10L, ERLIN2, EXOC8, STAT5A, RMND1, RHOT2, STAT3, PRKDC, KLC2,
SHD, FIG4, RPS9, HSPA1B, SNX3, HLA-B, DYNC1LI1, DYNC1LI2, RAC1, BLOC1S1, ARFGEF1, SEC61A1, NF2, HAUS7, MAP2K3, LAMP1, AURKA, GNB4, OSBPL3, IRS4, LAMP2, TTC19, HIP1R, CKAP5, RCN1,
MON2, TRAPPC4, RAB9A, CCT7, EPHB2, CTSA, TGFBRAP1, RAB21, COPE, TCEAL4, GNAI2, STX18, BCAP31, STX17, TRAPPC5, CRTC3, SNX4, SMAD2, ALYREF, CCT3, LSG1, NEXN, GNAI3, SNX8, SEPTIN11,
LANCL1, GOSR2, VRK1, WDFY1
